Organism: Homo sapiens
Source: Enrichr library GeDiPNet 2023
Set type: genes associated with a disease
Resource: http://gedipnet.bicnirrh.res.in/

Genes (31):
- SMAD3 (SMAD family member 3)
- MT-CO3 (mitochondrially encoded cytochrome c oxidase III)
- MT-CO2 (mitochondrially encoded cytochrome c oxidase II)
- MT-CO1 (mitochondrially encoded cytochrome c oxidase I)
- TGFBR2 (transforming growth factor beta receptor 2)
- PTPN22 (protein tyrosine phosphatase non-receptor type 22)
- TGFBR3 (transforming growth factor beta receptor 3)
- AGT (angiotensinogen)
- MT-ND1 (mitochondrially encoded NADH dehydrogenase 1)
- FOXE3 (forkhead box E3)
- MT-TH (mitochondrially encoded tRNA histidine)
- COL3A1 (collagen type III alpha 1 chain)
- PLOD1 (procollagen-lysine,2-oxoglutarate 5-dioxygenase 1)
- SLC2A10 (solute carrier family 2 member 10)
- LDLR (low density lipoprotein receptor)
- MT-TQ (mitochondrially encoded tRNA glutamine)
- PRKG1 (protein kinase cGMP-dependent 1)
- COL1A1 (collagen type I alpha 1 chain)
- MT-ND4 (mitochondrially encoded NADH dehydrogenase 4)
- MT-TS2 (mitochondrially encoded tRNA serine 2 (AGU/C))
- MT-TF (mitochondrially encoded tRNA phenylalanine)
- ANGPTL6 (angiopoietin like 6)
- MT-ND5 (mitochondrially encoded NADH dehydrogenase 5)
- FBN1 (fibrillin 1)
- MT-TW (mitochondrially encoded tRNA tryptophan)
- ENG (endoglin)
- TGFBR1 (transforming growth factor beta receptor 1)
- MT-TS1 (mitochondrially encoded tRNA serine 1 (UCN))
- MT-ND6 (mitochondrially encoded NADH dehydrogenase 6)
- MYLK (myosin light chain kinase)
- MT-TL1 (mitochondrially encoded tRNA leucine 1 (UUA/G))

Gene set: Aortic Dissection
